# SCRT1 (scratch family transcriptional repressor 1)

Organism: Homo sapiens
Source: ChEA3 tissue library, retina
Content: genes co-expressed with the factor in samples of this tissue

Co-expressed genes (300):
GRIN1, STX1B, HAPLN4, LGI3, AKAIN1, VAMP1, CLEC2L, CPLX1, KCNC2, VSNL1, SULT4A1, SV2C, SYN2, CEND1, SCN1B, HS6ST3, SYN3, SPTB, SYT3, PHF24, HIPK4, KCNC1, ACHE, NEFH, ANKRD24,
EPB41L1, INPP5J, SPTSSB, RP11-554D14.4, PTH1R, NEFL, FAIM2, KIF5A, TTC39A, TRPM2, SYNGR3, SNCG, CACNG2, VWC2, RAB3A, MAP1A, CAMK2N2, APBA1, PVALB, MYADML2, MAP7D2, RIMKLA, PALM3, SYT2, DMTN,
HCN2, MAPK8IP2, SLC45A1, NCDN, SLC24A3, ECE2, TMEM163, CX3CL1, TUNAR, GPR12, GNAO1, KCNA2, EPB41L3, NAT16, CLIP3, NDRG4, SYN1, BCAN, MRGPRE, CHST8, PNMA6A, STXBP1, UNC5A, KNDC1, ABLIM2,
FRS3, SCN8A, KIF3C, MAPK8IP3, ARHGAP44, ADCY8, ATP13A2, SNAP91, TPPP3, LYNX1, RASGRF1, CNTNAP5, PPP2R2C, CLCN6, MCF2, DIRAS1, HSPA12A, TTC9B, ASPDH, ZDHHC19, PABPC1L2B, ANK1, RAP1GAP, GPR158, GRIN2A,
CSDC2, SPOCK2, KLC1, ANKRD34A, RNF157, GALNT9, SV2A, RAB6B, NACAD, FAM219A, PPP1R1C, RASGRP2, RGS7BP, PTPRN, GNG3, SUSD4, CYGB, DNM1, SLC24A2, GAPDHP36, NRN1, SCN1A, CAMTA1, CALY, TCEAL6,
TPPP, ADAP1, PPP2R5B, CNNM1, RGS6, RCAN2, SNPH, CHRNA4, PTPRN2, PCP4L1, DCTN1, YWHAH, IQSEC1, PRRT1, ACOT7, SNCB, PANX2, PDE4A, SMIM45, KCNK9, AGTR2, SLC17A6, NEBL, KCNA1, RTN3,
RP11-554D14.5, DGCR5, ARHGAP32, RET, CTIF, KLC2, WIPF3, NRXN2, LINGO1, GABRG2, ASCL4, DLGAP1, VDAC1, LANCL3, SH3GL2, NEFM, ZNF385A, PCBP3, KCNH2, HR, ZFR2, LRRC14B, RERE, FABP3, ATP6V0A1,
DPP6, CHRNA2, PACSIN1, ADCY5, VAMP2, PCSK1N, SLC4A3, NR1D1, CDK5R2, TAGLN3, CABP1, CABLES2, MYT1L, DUSP8, EPDR1, BSN, SYCE1, ATP6V1G2, ANK3, RBFOX3, C11orf96, AC000041.10, MTATP6P1, SYCE3, TSPAN7,
R3HDM2, MYO5A, DYNC1I1, RUNDC3A, RIMS4, GRIN2C, SIAH3, RTN2, SEZ6, SLC8A3, B3GAT1, PRKAR1B, ATP2B3, IQSEC3, ADRB1, TLCD3B, PEX5L, IRX1, CDIP1, CALB2, CASKIN1, TUSC2, CPNE6, SPMIP7, BSCL2,
LMTK3, CHRNB2, SSTR3, SLC17A8, CORO2B, LINGO3, SMAP2, TOM1L2, ARHGDIG, BMERB1, DNAJC27, WNK2, CCDC92B, DRD2, DTX1, MADD, CHGB, OR13E1P, MGAT5, CCDC136, L1CAM, GOLGA2P1, CDR1, OPN1SW, ATP1A3,
SNRPN, GPR149, CALM3, CCDC92, AC006978.6, FBXL16, ATP2B2, INSYN1, GOT1, SPMIP6, RAP1GAP2, DNAJC18, RAB11FIP4, MAP4, RAB37, HCN1, ARHGEF11, RP5-1121H13.1, PLPP7, RAB3C, CPLX2, NIPAL3, CARMIL2, PNMA8B, AMIGO1,
SCRT2, C20orf202, PIP4P1, PNMA3, KRT16P6, TMCC2, BICRAL, RP11-96L14.7, RAB4B, PCDHGC4, ABCG4, MAST1, KCND3, SCRN1, HPCA, CHRNA6, GP1BB, APBB1, MRAP2, ABHD6, PRUNE2, ZER1, BID, TMEM59L, CCDC85A
